# MP:0005353 abnormal patella morphology

Organism: Mus musculus
Source: Enrichr library MGI Mammalian Phenotype 2017
Set type: genes associated with a phenotype

Genes (11):
- Col9a1 (collagen, type IX, alpha 1)
- Flnb (filamin, beta)
- Foxc1 (forkhead box C1)
- Gdf5 (growth differentiation factor 5)
- Hoxd10 (homeobox D10)
- Phex (phosphate regulating endopeptidase homolog, X-linked)
- Ccn3 (cellular communication network factor 3)
- Rhobtb3 (Rho-related BTB domain containing 3)
- Tbx4 (T-box 4)
- Zbtb16 (zinc finger and BTB domain containing 16)
- Zeb1 (zinc finger E-box binding homeobox 1)
